# regulation of oocyte development

Organism: Homo sapiens
Source: Harmonizome dataset GO Biological Process Annotations 2015
Set type: biological process

Any process that modulates the rate or extent of the process whose specific outcome is the progression of an oocyte over time, from initial commitment of the cell to its specific fate, to the fully functional differentiated cell. (Gene Ontology, GO_0060281)

Genes (8):
- WEE2 (WEE2 oocyte meiosis inhibiting kinase)
- IGF1 (insulin like growth factor 1)
- NPR2 (natriuretic peptide receptor 2)
- SIRT2 (sirtuin 2)
- AURKA (aurora kinase A)
- PDE3A (phosphodiesterase 3A)
- PDE5A (phosphodiesterase 5A)
- NPPC (natriuretic peptide C)

Link: http://amigo.geneontology.org/amigo/term/GO:0060281
